Organism: Homo sapiens
Source: miEAA, miRWalk GO mature

microRNAs (31):
- hsa-miR-935
- hsa-miR-215-5p
- hsa-miR-559
- hsa-miR-455-3p
- hsa-miR-1270
- hsa-let-7b-5p
- hsa-miR-125b-5p
- hsa-miR-335-5p
- hsa-miR-100-5p
- hsa-miR-484
- hsa-miR-92a-3p
- hsa-miR-620
- hsa-miR-203a-3p
- hsa-miR-342-3p
- hsa-miR-122-5p
- hsa-miR-16-5p
- hsa-miR-103a-3p
- hsa-miR-149-5p
- hsa-miR-124-3p
- hsa-miR-148b-3p
- hsa-miR-320a-3p
- hsa-miR-9-5p
- hsa-miR-192-5p
- hsa-miR-29a-3p
- hsa-miR-522-3p
- hsa-miR-624-3p
- hsa-miR-506-3p
- hsa-miR-30a-5p
- hsa-miR-299-3p
- hsa-miR-140-3p
- hsa-miR-589-5p

microRNA set: GO0051353 positive regulation of oxidoreductase activity
